# Sandestig-Stefanova syndrome

Organism: Homo sapiens
Source: Alliance of Genome Resources disease annotations
Evidence codes: IAGP association of genotype and phenotype; IEA electronic annotation

A syndrome that is characterized by microcephaly, trigonocephaly, congenital cataracts, microphthalmia, facial findings, camptodactyly, periventricular white matter loss, thin corpus callosum, delayed myelination, and poor prognosis and that has material basis in homozygous mutation in the NUP188 gene on chromosome 9q34.

Associated genes (1):
- NUP188 (nucleoporin 188): implicated, IAGP | implicated via orthology, IEA based on Nup188 (Dme)

Identifier: DOID:0081272
Synonyms: SANDSTEF
Parent terms: is a autosomal recessive disease; is a syndrome; is a Congenital, Hereditary, and Neonatal Diseases and Abnormalities
